Organism: Danio rerio
Source: Gene Ontology annotations
Aspect: cellular component
Evidence codes: IBA biological aspect of ancestor; IEA electronic annotation

Genes annotated directly (2):
- dis3 (DIS3 exosome endoribonuclease and 3'-5' exoribonuclease): part of, IEA
- exosc10 (exosome component 10): part of, IEA; IBA

Genes annotated directly: part of, IBA (5):
exosc1, exosc2, exosc5, exosc6, exosc9

GO term: nuclear exosome (RNase complex)
A ribonuclease complex that has 3-prime to 5-prime processive and distributive hydrolytic exoribonuclease activity and endoribonuclease activity, producing 5-prime-phosphomonoesters. Participates in a multitude of cellular RNA processing and degradation events preventing nuclear export and/or translation of aberrant RNAs. Restricted to processing linear and circular single-stranded RNAs (ssRNA) only. RNAs with complex secondary structures may have to be unwound or pre-processed by co-factors prior to entering the complex, esp if the 3-prime end is structured.
Identifier: GO:0000176
Synonyms: eukaryotic exosome multienzyme ribonuclease complex; nuclear exosome (ribonuclease complex); nuclear exosome multienzyme ribonuclease complex
Parent terms: is a exosome (RNase complex); is a nuclear protein-containing complex; part of nuclear lumen
